Gene set: TCF4 (human) (part 2 of 2)
Species: Homo sapiens
Database: Enrichr library TRANSFAC and JASPAR PWMs
Set type: genes with a predicted binding motif of a transcription factor near the promoter
Resource: http://jaspar.genereg.net/html/DOWNLOAD/

Genes, continued:
SCAND3, MIDEAS, NDRG2, RIPOR2, DMBX1, MROH7, TRIM33, NWD1, ATCAY, ECE1, CP, APH1B, SIKE1, CCAR1, ACTRT1, RCAN1, GRB10, SCG5, ZNF320, ASAH1, CPT1A, SNRPF, PGAP2, GLRX, GPR17,
KBTBD4, NTN4, PCNA, MAPKAPK2, BTBD16, TMSB4Y, KRTAP19-6, TRAPPC3, UTP14A, RABEP2, USP45, CEMIP, GPCPD1, ZFYVE26, NELL1, DDX17, ZNF449, MRTO4, LNPEP, PSMD14, PDE7A, ATP1A1, ZNF630, RGN, G6PC1,
KCNB2, SLC49A3, HSPB2, KNG1, TMEM156, UBC, KCNK10, MTRF1L, DDX39B, DUSP15, ZIC1, RXFP3, OPRM1, HDGF, MYL12B, OR5B2, CDH20, BUB1B, SLC32A1, BBX, ACOX2, VPS39, C5orf46, FAM135A, TSTD2,
AMY1B, C11orf87, CNTLN, KLHL13, UBA3, RIT2, NUDT7, DLEU7, MEIG1, GNG2, RAET1G, ATP8A2, FAM47C, SLC9A6, GNG3, KLHL21, ANKS1B, HOPX, FAM78B, PMF1-BGLAP, MELK, ATP11A, CTNNA3, OLIG2, ADAR,
CMTM6, NAT2, EEIG1, ZNHIT2, C1orf53, KDF1, RPL5, NAA11, ZNF214, PLA2G2D, TSEN15, SDHA, CD276, ENC1, DKK1, PTPMT1, GKAP1, ASPA, SLC27A6, BRCA1, SIPA1L2, RBM39, ZNF829, PTPRK, RIPK3,
C6, PHC1, GLT8D1, OR51E2, BPNT2, ADIPOR1, KGD4, SPPL2C, C1QL2, ADAM9, GPR87, TRAF1, SH2D1A, HOMER3, NABP2, TRUB1, EEF1AKMT1, ARL6IP1, JPT2, TRPV4, AVIL, DYRK4, CCL28, OR10W1, SHCBP1,
MMP3, PRELID3A, ZNF737, HPCA, AMELY, PDE7B, IFI16, ZNF770, TBC1D31, PLAGL1, IL1A, EPHA5, PLAC8, REG1B, ZNF324B, DGUOK, LINC01465, GGA1, AACS, LPO, PSPC1, ZMAT1, SCAP, KLRF1, CYP4Z1,
LARP7, OGG1, DPH3P1, CABIN1, DCTN1, PRMT3, LRGUK, PNOC, CD58, LGR5, CDK4, SLC26A3, CXCL13, ZNF561, TOM1L1, NEXN, ADAMTS18, NOX1, EMC9, WIPI1, FCHO1, SULF1, TUT1, EFCAB7, IL6,
PACS2, SLC22A13, PPP1R12B, LAMB4, ZNF658, PHF23, REG3A, DYTN, HK1, CORO2B, RNF216, PIAS4, HSPA14, OR2W5, CLEC4M, ACTR3C, SLC44A5, PLET1, KLF1, KCNG3, NCKAP5, CBX5, TMEM33, MNS1, MAB21L1,
MS4A8, RNF38, FOXD4L5, EEF2K, POGLUT2, ZNF414, PRAME, COX14, ZNF229, DRC12, MEX3B, ABHD12B, PRICKLE1, CSNK1A1, AKAP12, ANKRD29, TMEM70, EMB, NBPF11, ANK1, S100A7, EIF4E2, CCNQP1, HOXA9, RHOU,
F3, ITGA9, GLUL, RAD50, CARF, SSTR5, MSRB3, PRB2, TMEM9, GAS2, EED, C1QTNF7, SPECC1, GBP2, CLEC7A, CPXCR1, KRT14, CHCT1, NT5C3A, CRIPT, NUP62, FAM53C, ACSL5, JDP2, CT47B1,
PTH2, PDZRN4, SEMG2, ACO2, SMOX, LPP, MAGEA11, SNRPB, PPIG, TBCCD1, GJA4, SPAM1, SPRR2F, HTN1, ZNF507, BLOC1S5, CHRNA3, FMO2, ZC3H12C, MAT1A, ERN2, C6orf136, DIO2, RPS3A, PSMG1,
PRH2, SCLT1, TBX22, QSOX2, ACTR10, MAGEB18, C1orf216, AFF3, MINPP1, PAPLN, BPIFA1, GABARAP, ZNF33A, PEPD, LTK, DNAJC5B, IFNA14, DSP, ZRANB1, ENPP2, DPPA3, GTF3C6, NSFL1C, CST7, KRTAP10-11,
PCDHA6, CUBN, ZP3, FOSB, PCDH8, PFKFB2, IFTAP, PPP2R5E, TIAM2, A2M, WNT2B, PRPF38B, GSTO1, STX2, NUP50, FAM47B, ZNF485, MRPL11, AGR2, USP9Y, HYKK, CCDC142, WFDC11, METTL1, PAPPA,
ARMCX5, MMP25, ST8SIA4, DRC9, CREM, NPM3, SNX29, OSR1, SLC13A3, TBC1D19, TSPAN6, HECA, SCIN, CUL5, RWDD1, PTS, TFRC, EHD2, CNOT4, GCNT1, CCNH, TMPRSS15, ADGRF3, PRSS56, LILRA5,
SEMG1, THBS3, PAXBP1, VIP, IL4I1, CACNG2, NXF2B, GLUD2, SPATA31A1, NPL, VPS26B, FBXO31, C1orf52, WNT2, ZFHX4, GNL3, SPATA7, CYYR1, EPCIP, GCSAML, H2AP, GHSR, FGF18, SPATA31C2, CLRN1,
DCAF13, PTPRH, TNKS, NXF1, ABHD16B, DFFB, TNFRSF1A, OSBPL6, CDC14B, MPLKIP, L3MBTL4, SSBP1, HOXA5, BBS7, SPINK5, GPRASP1, LINC02909, PRM2, AKNA, CDH23, ANKRD40, IL25, HSD11B1, ADH1A, PRAMEF12,
QDPR, TCAF2, ABCC1, GNMT, SLC47A1, MAP9, GPR61, LY75-CD302, ELMO1, ANKRD7, ACTA2, YPEL5, GCM2, TRIM4, KLF10, EPHA7, MIER1, ZNF71, NCAM1, GDF2, HSD17B13, MPP7, LRAT, HESX1, TMC5,
RGS2, SERPINB1, NDUFS4, FAHD2A, PATE2, ATP6V0D1, WFDC10B, KRT31, SETD7, CPS1, BIRC3, AP1G1, MYH7B, CENPH, PLEKHG7, PLCH1, LRRC70, SPEF2, TOPBP1, CDA, MTG2, REV1, IFNGR1, LEPR, NOX5,
ZNF69, AXIN2, REP15, ILKAP, SPEF1, RETSAT, SUPV3L1, LELP1, FASTKD5, FSCN3, LECT2, GSTM3, MBD3L2, IFIT5, OR9Q2, NUDT6, PORCN, MAPK8, KCNAB1, LIMCH1, ALX3, MPHOSPH10, OIP5, NEURL1B, APOBEC3C,
IQCC, TMEM139, DCXR, IL1R2, CD59, NCF4, GPR171, ZNF827, CFAP20DC, HSPH1, GPR37L1, CFHR4, ZBTB8A, TACSTD2, SCAND1, DHX33, ZMPSTE24, MCM9, MTMR7, CD48, IFT38, MAP4, CCNG1, ZBTB22, SLC15A1,
IL18, LILRB1, FBXO33, NAA60, AFG1L, PDS5A, TMEM97, ACTR2, NDUFA9, FUT8, GSTM1, SC5D, INSIG2, PTPRU, SETDB2, PMF1, TOMM7, FMN2, SLC6A2, CENPS, ZBED8, KCTD4, MLLT3, NCKIPSD, TBXA2R,
GARIN3, SNCA, PPP2R5A, SLC18A2, CXCL6, USH1C, CLCN7, TJP2, RSBN1L, CDY1, PRKAA1, CNDP2, OAS1, KCNJ5-AS1, GNGT1, IKZF3, ABHD17B, TMOD1, DNAJC24, MIGA1, ARSF, LAIR2, TYMSOS, SAMD12, SYAP1,
JRKL, ZNF589, NUGGC, BAZ2B, GOLGA3, DNAH12, FILIP1L, FBXO32, RASSF2, ZNF546, BRCC3, POC5, OXTR, EIF3D, PABPC1L, FERD3L, ANGEL1, TTC3, DCAF12L1, ZNF30, SLC35A5, KAAG1, DDX3X, MARS2, ALG1L1P,
EEA1, KRTAP8-1, AP3M1, SCGB3A1, C1orf54, HPD, NUP188, SCN8A, TP63, DDR1, RPS6KB1, WNT16, SLC1A7, TBX19, BTBD10, C2orf80, GPN3, RPL10L, UTP14C, PPP1R14B, LSMEM1, OR56A1, SH3BGRL, SERBP1, POMC,
STARD8, SYT1, GJB6, CTNND2, HIP1, AMY1C, SFRP2, CCDC167, TMEM165, OLR1, DCK, ZDHHC12, CDK5RAP3, ZFP90, CNGA1, PLA2G2F, REEP3, DCBLD1, ATRNL1, PAM, CHRNA2, RASL10B, CAPN11, KCNMA1, POGLUT1,
SOX6, TMC2, LOC649330, POFUT1, CHST4, WFDC8, ACSM1, ARHGEF6, SHC3, VNN1, CCL4L1, AMBP, TNFSF11, LONRF3, EEFSEC, KCNJ15, SEC23IP, SYT3, HES1, SAA2, RECQL, MRPS21, TOLLIP, SH3BGRL2, RNF149,
KHSRP, FAM47A, TDP2, ZCCHC18, MS4A3, OAF, HEXA, SCMH1, HSD17B2, DCAF16, TRMT10B, VPS13C, CPLX2, MEGF9, FMO4, KLC4, CCDC60, NINJ2, NBPF15, CCN2, MYOCD, MR1, TEN1, OR2L13, SBF1,
TMT1A, EIF4G2, SIDT2, NUDCD1, BRINP1, ZC3HC1, SYCP3, SERF1A, RALY, SSX4B, MBNL1, DISC1, MTFR1L, NHLRC2, ZMYND11, NDUFA12, EXOC3L1, ERBB2, SLC8A1, SPRR2E, CNN1, OR56B1, LINGO3, TMEM268, ABCA6,
MAP1A, QPRT, PCSK2, PSD, CARD8, RIOK2, ITPR3, SLC18A1, FZD3, KCNT2, CD55, CCNA1, CTIF, GALK2, CNTNAP4, PFN4, GABRA1, CCNL1, TACC2, OAZ3, ZNF791, GPR83, SNX9, PDE6D, TSEN2,
STARD4, TVP23C, CDCA4, OLFML2B, CEACAM1, PDHA2, HLA-DOB, SERPINB11, KIFC3, DHCR24, ABCB5, SLC25A11, ERI2, TM9SF2, BNIP3L, DUOXA1, KLK12, HEPACAM, CETN3, PDGFRL, COL4A4, CD47, KRTAP10-3, ADORA2B, AGR3,
ZNF862, DIPK2A, VAPA, RPF2, WDCP, HABP2, RNF32, MCOLN1, MAB21L2, ARSI, LOC147670, PTPN22, DHFR2, RAB29, SHANK2, MCC, ENOPH1, BTN3A2, SI, APP, JPH1, LSP1, GCM1, PDYN, H2AJ,
SUCLA2, RFC1, SERPINC1, DCAF15, CATSPERT, PLAAT5, NUTM2D, CDC25B, ERP29, PARK7, DMBT1, ZNF556, TPH1, BRS3, UBOX5, NCMAP, UQCRB, PWWP3B, ZNF519, RIC8A, GREM2, ZNF620, THSD1, POPDC3, IQCF2,
CAMKMT, OLFM4, SMARCE1, SLC4A3, CREB3L3, TPPP2, CLCA2, GATB, ANKMY2, POMK, ZNF280C, GABRA2, CBLL1, EID1, PCDHGA12, C8orf33, MANF, RHOBTB2, MEP1B, NPY2R, NUDT10, LYRM1, CCDC180, POLRMT, FAM86C1P,
COPZ2, MAP3K1, RBM11, PRMT9, KRTAP3-2, PGK2, ADAM2, PRL, EMCN, FKBP9, ARHGEF3, CFAP100, ZNF230, COX20, PNMA8B, VSX1, COPS7A, FGF2, LRRC23, CHD8, ZKSCAN4, CIMIP2B, TWIST1, VPS4A, ZNF20,
IFNGR2, CA4, GJA8, CLEC1B, ZNF45, FMO3, POLR3D, FETUB, MRPL53, DLG1, CASQ1, OTC, C1QA, POTEE, CELA1, SEC63, ZFP30, RBBP9, MGARP, PON2, WFDC13, LRMDA, LMNTD1, DEFA1B, DHRS7B,
COMT, TBCE, PCBP3, H1-7, WFDC5, LAMP3, APOM, CR1, NLGN4Y, CCDC68, VSIG4, CSRP2, KRTAP24-1, TLR3, NAV2, ADH7, RGPD2, STARD13, CFAP53, CDAN1, IQCB1, PARVG, GSC, USP12, CRYL1,
COPB1, ZNF177, FOXN3, A4GALT, ARHGEF9, FOXD1, SELENOH, OAZ1, CHD2, ZKSCAN1, MECR, PLA2G5, PPP1R9A, TTC19, STAT3, GYPE, CD163L1, UMPS, LRRC49, MROH2B, RFPL2, PYROXD2, KRABD4, GRIP1, NUDT12,
THOP1, HRG, PDE2A, TRDMT1, MED24, SNAP91, PACSIN2, KDM4E, CTTNBP2, EPS8, N4BP2, EHF, IL22RA2, NEDD4L, SLC25A44, DAZ4, INTS14, SLC6A14, SHISA3, RUNX1T1, CD1B, RALGDS, ZC2HC1C, RIMS1, TFAP2B,
PRNP, HLA-DOA, TRIM51, SOFU1, PDZRN3, FUZ, PGBD5, CFDP1, PPP1R3D, CTSO, GSTCD, MSTN, POT1, ASPH, ABRA, METTL21C, GTF2B, BEST3, MB21D2, TPP2, PAAF1, PAIP1, HOXA3, MED1, DSTN,
GEMIN6, RPL27, ZNF771, RGL1, CAPZA2, LRRN4, CLP1, RSPH3, ZNF799, CERS3, DEFB132, INPP4B, TMEM201, FBXL15, SUMO1, ZBTB43, RTL4, SLC4A4, SUB1, TRPC6, CLK1, ASXL3, ZBED8L, ATR, FOXD4L4,
HTATIP2, KRT5, ASIC5, CCDC70, UGCG, TTR, DNAJB4, CENPC, PLCD1, EYS, TBC1D17, CRYGD, CLIP1, ZBTB10, NOAZFP, HOXC6, COX6A2, FAM114A2, TPX2, GZMA, CEP128, SPATA31A6, ABI2, METTL22, CER1,
RIOK3, MAST4, CD14, SLC38A12, PLEKHA7, TEX47, CASD1, CDC23, ARHGEF39, COL12A1, NDST4, NOS1AP, LINC03122, PRY2, SPINT4, SLC16A7, MSRA, INTS12, SEMA3D, TPD52, IGFBP1, MRFAP1, NDC80, CCDC85A, DNAH2,
TDRD5, SLAIN1, SPTA1, NHS, LOX, RNF145, PUM2, COQ3, GLRX2, PCDHB13, EEF2KMT, SHMT1, CDH26, VPS29, MAP3K7CL, CDC50B, SH2D4B, ASNS, AIPL1, GNLY, ZNF586, ADAMTS2, ZNF576, ZNF721, SPRY4,
ATP6V0A4, ANO2, CLDN8, PKIA, CLGN, CIMIP4, NFE2L2, SNX5, NSA2, PCDH19, PLEKHG1, SGSM1, ACAP2, NPAP1, KCNAB2, UPF3A, ARMCX1, FPR1, SLC36A1, CD8B, EMC4, SMPDL3A, TNFRSF21, GALNT15, ZNF443,
CABYR, ADI1, WAS, EPS15, GPR52, ZNF302, RUNX3, SRSF1, EPHA3, CEP135, ZBTB12, SERPINB8, FMR1, OXR1, CYSLTR1, FOXD4L3, PKP2, MTMR6, TXNRD3, ZNF256, LCE2A, IRX4, FBLN1, PADI4, MYT1L,
ENTREP1, FCRL2, CNTN6, ZNF93, OSR2, FOXL2NB, UGT2A3, FIBIN, ALDH18A1, RPS23, STAT1, CCL21, DHX38, RAPGEF2, SLC35G2, COLEC10, DEFA6, KDM2B, VSTM2A, CUX1, SLC10A7, FXR1, TRIM9, ZNF197, RBMXL3,
EPHB6, HSF4, ZNF189, EPHX1, TSPOAP1, NDUFB5, C12orf60, ARL13B, ZNF593, SULT2A1, CFTR, FRAT2, GCFC2, TCP11, ABCA12, DSG4, E2F4, IL36R, STRIP1, ERBB4, CHAMP1, CASS4, IGF1, SCN5A, FAM153B,
FAM169A, TMPRSS11E, HMGXB3, SCNN1A, TMEM212, FAM76B, TBL1X, ANO3, CYTH3, GSTM2, SYNPO2, TPH2, RBMXL2, PSMD11, SLC38A4, PMP2, ERMAP, CLEC6A, CPA5, IYD, LACC1, LOC100132396, POC1B, MTRNR2L4, MLH1,
THAP3, SLC6A11, RAD9B, EML2, KCNK17, VGLL1, CPA4, RBMS3, MYCBP, PLEKHB1, ZNF391, CNTN5, ADAMTS16, FGF7, AIMP2, SCGB1D2, GFI1, ATP10B, NBPF4, ROR1, LEAP2, NR1D1, PPP1R12A, DGLUCY, MAGEB2,
TSPAN12, PLA2G4B, KPNA1, CALHM2, SAMD13, TMEM219, PI3, TMEM252, DEFA5, VEGFD, DCLRE1A, SPACA1, SEPTIN14, CSNK1E, TAC1, EHD3, ASS1, RTN2, CDC123, DPYSL3, HLA-DPB1, FTSJ1, FGD3, NME7, KRT74,
PPARGC1B, KRTAP4-1, ITPKC, PYGL, ZBTB2, HS3ST3A1, PLA2G4A, MAPKAPK5, DHTKD1, WIPF2, ATP6V1C2, MCHR2, IL21, SGTA, CD96, GTPBP4, GGA3, SNX25, DOT1L, VCAN, TIMM23, NHSL1, REXO2, RAB23, ALDH3A1,
OTUD3, DGCR6, DUSP10, C14ORF184, CDYL, NEDD1, DCPS, AMER2, WFDC2, ADGRG4, XRRA1, CLCN4, NUP107, FH, KAT7, CD6, PCDHGC3, DNAJC16, UBN1, KIF19, TFAP2D, SEMA6D, ANKRD28, SLC41A3, MRPS18C,
SMYD3, SLCO1B1, PKD2L2, PRKAA2, MCF2L, IGFL2, NEUROD1, PCDH18, TREM1, CTAGE4, MMP19, CEP295, MS4A2, CD40LG, SHC1, GLRA2, RCN2, PIP, FJX1, RAPGEF4, MATR3, MGST1, NDUFB10, TMPRSS11F, EPHX3,
DRAXIN, ZNF781, MIR646HG, SFXN1, TECPR2, CLDN2, DACH2, PGAP6, SEPTIN7, KIF18A, MTFMT, RFXANK, SEC14L5, PRKG2, NOP14, STK4, SHROOM1, MCFD2, BCAS1, ATP8B4, ZNF521, DELEC1, TESPA1, SP3, CEP70,
COLGALT2, MAGI3, MIR1915HG, RPL37A, POLR2K, ANKRD52, BCAR1, NKRF, ZSCAN20, DCBLD2, FAM162A, IMMT, CSPP1, WHAMM, DSG3, AHCYL2, TMEM196, LDHC, PKD1L1, EIF4G1, COL9A1, FGFR1, CD247, DENND2D, MIOS,
TUBGCP3, ZDHHC23, GOLGA2, BCL11B, ITGAM, DDX54, ZDHHC16, WDR5B, HLA-DMA, TRIP4, ISOC2, KRTAP1-3, SLC17A4, DDI1, CHRDL2, MAGEB3, ELMO2, PCDH15, CLUL1, ZNF322, PIK3R1, POLR1C, KCNA6, SPTLC2, PEG3,
C2orf81, SMYD4, NKX2-8, NEIL3, EDAR, GTF2H2, SLC35G1, PLA2R1, NFKB1, CCT6A, PAX3, AKAP4, PCYT1B, TNFRSF13B, ZNF778, C5, CEACAM20, FRRS1, CD46, CCNB2, DAPK2, RNF186, AQP4, IFNA10, MZT2B,
PGBD2, POC1B-GALNT4, DYNLT3, ZNF354B, CAPNS2, FGF5, PRXL2C, THUMPD3, FAT3, LOC100506581, CAPZA3, ATIC, GPR85, CDK8, RHPN2, TMEM169, SPDYE3, KLHL22, HMGA2, EIF2S3, ASTE1, GAB3, PPFIBP1, ZNRF1, CCZ1,
LMOD1, ABCA13, AKAP13, HOXB5, ZPLD1, LETMD1, RNF41, CD101, ANK2, CYP2C18, SCT, RTL8C, CD19, ATP6V0E2, PLA2G2A, HSD17B12, HOXA4, HIPK3, GSAP, HNRNPD, ZWINT, FANCA, DDHD2, GRHPR, CASP6,
NLRP8, ZNF169, CWH43, COTL1, TLCD4-RWDD3, BZW1, AK4, APOBR, FAM177A1, CYB5R2, HMGB4, TET2, ZNF446, LOC100287428, MYO3A, SMAD6, ACTL6A, MID1, SEMA3E, CATSPERB, H1-6, APMAP, HOXC13, HLA-DQB1, SUN1,
TMEM200C, KIFAP3, RPL21, KIF2A, UTS2B, B3GALNT1, PIM3, RSRC1, CREB5, ATOH7, GPM6B, ARID4B, RNF103, ZNF383, KIRREL3, NMT1, DENND1A, LANCL3, MB, C9, IL12RB2, SH3GLB2, PTH, E2F7, ZNF24,
MUS81, SAPCD1, CEP63, CD164L2, CPNE1, GRIA3, FAM120B, TKFC, RGS20, ETFRF1, SLC25A52, HEBP2, SLC7A11, ZDHHC9, SINHCAF, SLC9C1, CMTR1, STAG3L1, KLHL5, PCSK1, CIBAR1, LYZL1, TIGD4, ADRA1B, OGN,
TBP, TRMT1L, ECHDC2, PSMG2, TMEM177, OR2B2, CFAP44, OAS2, ZNF626, MMP15, MYCT1, SPG11, TYR, FSHB, TBC1D25, GHR, B4GALT3, KLK10, GPR75-ASB3, NEK11, DDAH2, WWP1, ZNF358, DLX5, MRPL24,
FBXL7, PIWIL3, PIF1, EFNB3, LOC100329135, MRPL4, SNX14, CCR7, ARL5B, RMDN2, TCAF1, SRSF5, PKIB, PHETA1, TMEM98, ZNF578, GIN1, TFAP2A, DMRTA1, NRF1, SYNPR, IL19, NCAM2, CFAP300, CYP3A4,
MDH1B, NDUFA6, SEMA4G, APOBEC2, DLGAP4, G0S2, CSRP3, NDUFC1, ZNF213, TMBIM4, SLAMF9, TTC5, GLRA3, KLHL25, NOSTRIN, TCF7L1, CHST11, TRARG1, MXI1, HEPACAM2, ANKRD22, CFAP410, RNF217, KLHL28, RASAL2,
UPB1, PTH2R, SHROOM4, HDAC9, LRRN4CL, SPINK1, FBXO45, SNRPC, ZNF202, UGT2B7, PCDHA2, C1orf116, SLC20A1, SACK1A, NIBAN2, FBXO27, FSD2, ZNF707, MAN2B2, C3, LRRC8E, ARHGAP8, TGIF1, CSNK1G3, CD207,
UGT2B28, IGSF1, BDH2, CHRNA1, NRAS, CYP3A5, IFNA4, DNAJB14, CRX, SRSF8, FCER1G, LRRC40, HEPHL1, CLEC4D, POU6F2, SELENOK, ZNF704, PLCXD3, TEX12, GSDME, CDKAL1, TRIM49C, RTL9, FRAS1, ACKR1,
BTBD1, RXFP1, DUSP23, FRMPD2, SLC25A46, CT47A7, CCNJ, NFASC, GNRHR, NRIP2, ARL14, TOMM40L, TNFRSF19, FLT4, PABIR3, VAT1L, TPRX1, EPS15L1, PRAF2, TAF9, RAB27A, C4orf33, PPP2R3C, MRGPRF, ABCA4,
LAMP5, TINAGL1, TAGAP, PNLIP, HAPLN1, PARP15, ZNF597, TBX5, AOX1, UBL3, TMEM39B, CEBPA, DCN, AMY2B, TOMM34, ITGB5, TRIM48, CMBL, VWDE, CLDN1, KRTAP4-12, LDOC1, CA3, SCRN3, CLASP2,
RABL3, CYBRD1, BCAS2, LOC729020, GAN, MPPED2, CD300LD-AS1, UMODL1, EPO, SLC9A9, KRT72, H4C14, MYC, CCRL2, SEC23B, SDR16C5, C1orf174, SP110, S100A3, SPATA31H1, CSDE1, EXOSC5, IRF4, COL19A1, ATP11AUN,
BAG2, PWWP2A, ITGA2, SORBS2, SAMD8, PSMA6, MTBP, TENT5D, TMPRSS3, GRIK2, SPATA32, AMHR2, AMACR, AKIRIN1, YOD1, PIP5K1A, CBX3, MSC, SPOCK2, IFRD1, SIGLEC15, GINM1, GRAMD1A, GNA14, PRSS36,
H2AC11, AMPD3, CDH18, FYN, ZFP14, SNRPB2, PAH, ARID5A, KIFC1, TAS2R38, GLB1L3, BCAN, FGFBP1, CLN5, PPA1, UBAP2L, HNRNPA1L2, GNPDA2, HIVEP3, TNXB, MRPL44, MAP7, ACVR1C, RRH, NLN,
BCL2A1, CPNE4, RSPH4A, ANKRD53, NPNT, PLA2G4F, SPINK9, AKR1C2, TAX1BP1, GOLGA7, PDE1A, HPS1, ZNF695, MYLK, GIMAP5, DCTN3, ZFP57, SSX2IP, UBE2A, SLC45A3, PTGR2, PAK4, TSPYL5, ZBTB24, CFLAR,
RTN1, IPCEF1, SUN5, SPRR2A, FABP7, PREX2, KIF4B, PEAK1, GIGYF2, ZNF346, RAB28, CIMIP1, IL33R, SPANXN4, CTSC, SPANXN2, CD163, CFAP47, ERCC1, MAP4K5, TEK, ZNF396, DAW1, ZNF100, NCAPG,
ZNF385B, NUP42, RAD51AP2, GNAL, CADPS2, FIGNL1, CYP4A22, SULT1C2, TGIF2LY, SPIN2B, TBL1XR1, IFI27, SLC9A2, ARHGEF12, C10orf67, SVEP1, KCNA1, RLBP1, CSNK1D, LDLRAD3, RANBP9, PJA1, GORASP2, FAM3C, WDFY4,
KCNV2, SLC2A9, ZNF32, SIAH3, UEVLD, H4C16, C1QTNF6, BMPR2, RTL8B, CALCRL, AFP, ZNF583, CLEC1A, DUOX1, GRAMD2A, GOSR1, RNF138, ANKRD10, TMUB2, SUMF2, MARVELD2, TRIM56, TLCD5, SLC25A36, CEP120,
DLX1, EXOSC3, MAGEA3, COXFA4L3, UPP1, MCM3, GAPDH, MTFR1, CFAP107, ZDHHC2, TMEM87A, AOAH, TCF21, DLC1, LHCGR, PIRT, LINC02902, CAVIN2, STK32B, HSFX2, LINC03040, CDH17, STING1, MCM3AP, ETFB,
SYNE2, ORMDL3, BRD4, CSE1L, MS4A4A, PSMB4, MRPL47, SARS1, TAF4B, HPS4, CENPS-CORT, PTP4A1, SH3TC2, C1S, MYO10, DNMT3B, BTN3A1, SCML4, PHF7, SOBP, FANCD2OS, B4GALNT2, SERPINA12, LINC01587, NKX6-1,
KLHL12, C1RL, PDCD11, SLC39A12, ZNF155, MMRN1, PCDHB5, GCC2, COQ8B, DCX, ZNF772, FOSL1, SELENOS, GIT2, MEGF6, ZFPM2, PAIP2B, UTS2, ANXA13, BRIX1, CCL4L2, WDR5, WSCD2, RGS18, PTPN2,
CHD3, ERCC6, SLC5A7, PDAP1, ALKBH1, C19orf12, PDE4DIP, EIF4E3, TADA2B, SLC38A11, COX5A, BAK1, HNRNPH3, SORD, TRANK1, NPHS2, MKKS, CLEC2A, ANKAR, CD69, LURAP1L, CAD, CHCHD6, C20orf202, ALB,
SFTPC, HOXB9, ARHGAP19, TLR4, ZNF275, ADAMTS8, DACT1, TMEM91, EQTN, SHISAL1, TTC33, EIF4EBP3, SLC22A11, PPP2R5D, RFTN2, CCDC88A, ALDH3B2, HSFY1, PCBD1, SCN11A, PER1, MOGAT1, CORO1C, FRMD1, GPX2,
SLC25A13, HTR6, ZFHX2, HLA-DRA, IL2, AIFM2, ZMIZ1, L2HGDH, UQCRFS1, TES, TPBG, FAU, KLK1, TAB3, SCN2A, TSGA10, SPON1, SFRP4, ING2, GPR75, CLRN2, FGF14, ARK2N, NXT1, TAS2R13,
PPARGC1A, STS, BMP4, UQCRHL, APPL2, PTPRA, UROC1, MBNL3
